NR3C1 (nuclear receptor subfamily 3 group C member 1)
Homo sapiens, ChEA3 tissue library, heart

Content: genes co-expressed with the factor in samples of this tissue

Co-expressed genes (300):
ZBTB41, PIK3CA, ATP11B, HCFC2, FCHO2, SNX13, STAM2, MINDY3, TBC1D12, UBR1, IBTK, ZHX1, EFCAB7, SEPSECS, FBXL3, NEK1, DLC1, SLC35F5, FAABTP, IFIT5, ZNF654, CRYBG3, PKN2, NR1D2, STAG1,
MAP3K2, ZC3H12C, DDX60, FOXN2, CCDC50, INPP4B, FNIP1, OXR1, TBC1D19, SYCP2, TMEM47, ATXN1, SPAG9, KITLG, FPGT, KLF12, LMBRD2, RNF19A, SCAF11, CAMSAP2, ARHGAP21, CD109, RASSF9, TMOD2, APC,
GNPDA2, CLIC4, ARHGAP5, COL24A1, ZNF585B, JMY, STXBP3, CAPN7, MAP4K3, KCTD18, ZMYM5, SWT1, ZDHHC17, LNPK, CFAP418, EEIG2, PSD3, MORC3, LNPEP, XIAP, TMEM170B, GLRB, TMEM106B, MKLN1, HECW2,
POLK, PCGF5, MLH3, ZNF37A, NCAM2, RB1CC1, TASOR, AKAP11, BLZF1, PHLDB2, LPP, BBS10, OSBPL8, DENND1B, VCPIP1, SECISBP2L, LNX2, ZCCHC4, ARHGAP12, BTBD8, NFIB, HOOK3, ZNF572, NBN, SLC9C1,
KATNAL1, HBP1, DDX60L, RP11-213G2.3, KLHL24, PEX13, BMPR2, ZFP28, PRELID3B, PIGN, RBMS3, IFNAR1, PLEKHF2, ZNF17, ZNF12, TRAPPC6B, SETDB2, NPHP3, ZBTB44, NLGN1, ATF2, RICTOR, STX7, APPBP2, RNASEL,
TRPM7, EXOC8, RAB30, FHIP2A, SEC22A, PJA2, EXOC1, ZNF248, CNOT6L, CCDC7, RBM43, CLK4, SETX, ZFX, EEA1, ZNF132, RAB33B, ACADL, GPATCH11, LATS1, NEGR1, BLTP1, GPSM2, DDX59, PDIK1L,
CTNNA3, ZFYVE16, EBF2, PCNX1, ZNF619, SMIM13, LYSMD3, RAB22A, PEAK1, PALS1, AP4E1, TMEM117, ZNF502, PURA, RP11-632K20.7, ZNF527, ITCH, MAPK1, NADK2, SGCB, DOP1A, ZNF615, FGF12, SMAD5, PARD3B,
ZNF181, ZFP3, PUS10, ZYG11B, AL356053.1, JAK2, PTAR1, ARFGEF1, MICU3, MTMR6, PIBF1, ITGB8, STK3, MTMR9, RAB3GAP1, HECTD1, COG3, GPRIN3, VPS50, CCDC126, GASK1B, ZNF354C, TRIM23, IFT88, PNPLA8,
SLC12A6, ZNF559, AC013264.1, APPL1, FEM1B, ATE1, CHM, DNAJC13, RAPGEF2, IKZF2, PDE10A, VPS8, AHNAK, MSH4, TAPT1, VPS54, NEK10, CGGBP1, ZNF501, ZNF568, MPDZ, SOS2, SPG11, SENP7, RAPH1,
SKIC3, ARB2A, PKDREJ, DNAJC3, LIN7A, ZBTB38, KBTBD2, BLTP3B, PLCB4, SLK, SAMTOR, WDR5B, CMTR2, SEC22C, CCDC102B, FAM8A1, AKAP9, EBF3, DOCK10, MED23, SETD7, TRAPPC8, ZNF25, AGGF1, FKTN,
KIF5B, ZNF224, RNF180, PHC3, FBXO28, ANKAR, SPIRE1, SLC33A1, N4BP2L2, RSPH3, UBR3, UFL1, RP11-835E18.4, COG5, BICRAL, ITSN2, WDR47, LRRC57, SNX14, ZNF230, TUBE1, ZNF510, GCFC2, ASTE1, KRIT1,
ARL14EP, ZNF542P, PIGK, LTN1, EFCAB13, BRD10, MEF2A, TBL1XR1, ARFGEF2, C11orf87, TBK1, ZNF518B, ZNF772, NUFIP2, CDK19, MSANTD4, NRK, RASAL2, CNEP1R1, TCAIM, CEP350, ALPK1, QTMAN, ZNF432, WASHC4
